microRNA set: MIR22HG
Species: Homo sapiens
Database: miEAA, NPInter mature

microRNAs (112):
- hsa-miR-106a-3p
- hsa-miR-106b-3p
- hsa-miR-10a-3p
- hsa-miR-10b-3p
- hsa-miR-1183
- hsa-miR-1197
- hsa-miR-1224-3p
- hsa-miR-125a-3p
- hsa-miR-1306-3p
- hsa-miR-130a-3p
- hsa-miR-132-3p
- hsa-miR-136-3p
- hsa-miR-142-3p
- hsa-miR-143-3p
- hsa-miR-149-3p
- hsa-miR-15b-5p
- hsa-miR-16-1-3p
- hsa-miR-185-3p
- hsa-miR-186-3p
- hsa-miR-188-3p
- hsa-miR-1913
- hsa-miR-193b-3p
- hsa-miR-195-3p
- hsa-miR-196b-3p
- hsa-miR-199a-5p
- hsa-miR-199b-5p
- hsa-miR-205-5p
- hsa-miR-212-5p
- hsa-miR-218-1-3p
- hsa-miR-22-3p
- hsa-miR-23a-3p
- hsa-miR-23b-3p
- hsa-miR-23c
- hsa-miR-28-3p
- hsa-miR-296-3p
- hsa-miR-298
- hsa-miR-299-3p
- hsa-miR-302a-3p
- hsa-miR-302b-3p
- hsa-miR-302d-3p
- hsa-miR-302e
- hsa-miR-30d-3p
- hsa-miR-30e-3p
- hsa-miR-3135b
- hsa-miR-3139
- hsa-miR-3153
- hsa-miR-3157-5p
- hsa-miR-3173-3p
- hsa-miR-320b
- hsa-miR-320c
- hsa-miR-320d
- hsa-miR-330-3p
- hsa-miR-339-5p
- hsa-miR-340-5p
- hsa-miR-362-5p
- hsa-miR-370-3p
- hsa-miR-373-3p
- hsa-miR-376c-3p
- hsa-miR-377-3p
- hsa-miR-3934-5p
- hsa-miR-423-5p
- hsa-miR-424-5p
- hsa-miR-425-5p
- hsa-miR-4429
- hsa-miR-4436b-3p
- hsa-miR-4446-3p
- hsa-miR-4468
- hsa-miR-4533
- hsa-miR-4637
- hsa-miR-4644
- hsa-miR-4667-3p
- hsa-miR-4699-3p
- hsa-miR-4731-5p
- hsa-miR-4739
- hsa-miR-4770
- hsa-miR-4793-3p
- hsa-miR-4802-5p
- hsa-miR-489-3p
- hsa-miR-495-3p
- hsa-miR-497-3p
- hsa-miR-5008-3p
- hsa-miR-500b-5p
- hsa-miR-501-3p
- hsa-miR-502-5p
- hsa-miR-503-3p
- hsa-miR-5193
- hsa-miR-519d-3p
- hsa-miR-520a-5p
- hsa-miR-520b-3p
- hsa-miR-520c-3p
- hsa-miR-520d-5p
- hsa-miR-520e-3p
- hsa-miR-524-5p
- hsa-miR-526b-3p
- hsa-miR-532-3p
- hsa-miR-5584-5p
- hsa-miR-5590-3p
- hsa-miR-5688
- hsa-miR-5689
- hsa-miR-576-3p
- hsa-miR-582-3p
- hsa-miR-584-3p
- hsa-miR-6088
- hsa-miR-647
- hsa-miR-6504-3p
- hsa-miR-6510-5p
- hsa-miR-659-5p
- hsa-miR-6835-3p
- hsa-miR-6893-3p
- hsa-miR-708-3p
- hsa-miR-876-5p
- hsa-miR-922
